L3MBTL3 (L3MBTL histone methyl-lysine binding protein 3)
Homo sapiens, ChEA3 tissue library, breast

Content: genes co-expressed with the factor in samples of this tissue

Co-expressed genes (300):
LRIG3, ANO6, TENM3, RAB18, PANX1, DSE, CLDN1, MTCO2P32, TDRP, SACM1L, RECQL, MORC3, MLLT11, LURAP1L, BNIP2, GNPDA2, LIG4, SKIC3, ARL4D, CASP3, BIVM-ERCC5, SATB1, VEPH1, STK17A, BACH1,
GK, PXK, PLA2G4A, ZNF518B, ATP2C1, FAS, TMEM242, CUL5, RP11-777B9.5, RP11-478B11.2, CASP1, IFNGR1, VPS8, WDR44, RP2, WDR26, SERPINB8, LRRK2, TAB2, SLC31A2, ATRN, RIT1, OPA1, TVP23B, DNM1L,
MSANTD4, TMBIM1, CAP1, CSGALNACT2, EXT2, PSTPIP2, KYAT3, TMX3, SMIM3, RNF217, NCK1, ATP13A3, SPART, RPL23AP1, FMNL2, LTBP1, RPS6KC1, VCL, STARD4, RIOK3, SLC16A1, C9orf72, TCEAL8, ARL15, ADAM9,
LUZP1, STX11, SLC71A1, RP11-550F7.1, VPS4B, NCF2, CASP4, SNX19, ITGB1, TUBA4A, FOLR3, BIVM, RNF144B, GPX8, XPNPEP1, RTTN, USO1, ACSL4, FOXN2, CD1D, SLFN12, ELL2, VAMP3, CRYBG3, SUMO2P12,
TPP1, AP3B1, RCBTB2, ARL6IP5, PTPN12, CREG1, VPS37A, BPGM, ATL1, EOGT, RP11-680E19.2, UBA3, RNF145, UBLCP1, ACVR1, RAB3GAP2, ARHGEF3, SLC9A9, SLMAP, PDGFC, RHBDD1, ASPHD2, LLNLR-285B5.1, SH3GLB1, FRG1CP,
SC5D, RAB32, SQOR, TMEM40, ITGA4, MTMR2, PTPRE, SLC35G2, ZNF582, LIMA1, ATP10D, TBC1D23, GOLT1B, LILRA1, SHOC2, JRKL, PYGL, MOB1B, FGFR1OP2, AIF1, DNAJB4, TRAPPC11, PDCD1LG2, GPR107, P2RY1,
TRAM1, LRP12, PIGN, PIK3CG, MCTP1, ATOSB, ZNF197, PACC1, FBXO30, CDK14, CAST, ENTPD7, FCER1G, RP11-632K20.7, ZNF35, TPST1, JAZF1, TIPARP, SGMS2, SLC6A15, EDN1, CXCR1, XYLT2, SNAP23, SERPINB5,
NDFIP2, CDC42SE2, SLC10A7, HYCC1, KIF2A, CCDC82, CD109, MFSD1, SLC35G1, RHOT1, RAB8B, PPP3CC, MFN1, TMED5, GLIPR1, VDAC3, NEK1, LIPA, TBC1D19, MICAL2, CNTN3, WASF1, IFNE, DYNC2H1, TMEM9B,
PELI1, IL1RAP, PRNP, SNRPN, STAM, SNURF, UBR1, ENDOD1, TTC14, EIF4G3, FAM231B, LRRC8C, FAM135A, LRRC8D, PIBF1, SAMD8, ZBED2, PLEK, ATP11B, PIK3C3, SAT1, TPP2, LTA4H, RNF111, SDCBP,
STON2, EHBP1, ANKRD13A, ZNF300, OSTM1, BNC1, FAM114A2, LCA5, BCL2A1, UHRF2, LEPROT, SLC35D1, NCOA4, BLZF1, JAM3, CD244, TNFRSF10D, MTRNR2L7, MAP3K4, ATP6V1B2, PCDHGB4, IFNWP19, CARD16, NIPAL4, SLC40A1,
G3BP2, BBS7, NDEL1, TMEM50A, VWA8, TUT7, DUSP7, CREB5, NPL, FKBP1B, CPNE8, CLEC4A, RNASE7, RP11-343H5.4, MTHFD2L, SSH2, DERA, YAP1, SLC15A4, SMARCA1, BRWD3, TCF12, PTGER3, MSANTD3-TMEFF1, YTHDC2,
PJA2, RAP2A, ADD3, HOXA1, PTGS2, NIPAL3, AZI2, ANXA1, SLC18B1, SIRAL1, PKN2, NRG1, FERMT1, TFRC, GNAI1, ERCC6, OSBP, EIF1B, CTSS, INKA1, PAM, VPS41, PPP4R4, TTC33, AASDHPPT
